# Age-related macular degeneration

Organism: Homo sapiens
Source: Harmonizome dataset GWAS Catalog SNP-Phenotype Associations
Set type: phenotype
Association: gene-phenotype associations by manual GWAS curation
Measurement: genetic association by data aggregation from genome-wide association and other genetic association studies

A degeneration of macula and posterior pole that is characterized by a loss of vision in the center of the visual field (the macula) resulting from damage to the retina and resulting in blurring of the sharp central vision. (Human Disease Ontology, DOID_10871)

Genes (26):
- ARMS2 (age-related maculopathy susceptibility 2)
- CFH (complement factor H)
- SKIC2 (SKI2 subunit of superkiller complex)
- HTRA1 (HtrA serine peptidase 1)
- C3 (complement C3)
- CFB (complement factor B)
- APOC1 (apolipoprotein C1)
- CETP (cholesteryl ester transfer protein)
- COL8A1 (collagen type VIII alpha 1 chain)
- LOC102724766
- NOTCH4 (notch receptor 4)
- TGFBR1 (transforming growth factor beta receptor 1)
- MCUB (mitochondrial calcium uniporter dominant negative subunit beta)
- RAD51B (RAD51 paralog B)
- TNXB (tenascin XB)
- ADAMTS9-AS2 (ADAMTS9 antisense RNA 2)
- FRK (fyn related Src family tyrosine kinase)
- B3GLCT (beta 3-glucosyltransferase)
- REST (RE1 silencing transcription factor)
- TOMM40 (translocase of outer mitochondrial membrane 40)
- PLA2G12A (phospholipase A2 group XIIA)
- NECTIN2 (nectin cell adhesion molecule 2)
- RREB1 (ras responsive element binding protein 1)
- TYR (tyrosinase)
- CLIC5 (CLIC family member 5)
- GLI3 (GLI family zinc finger 3)

Link: https://www.ebi.ac.uk/gwas/search?query=Age-related macular degeneration
